Organism: Homo sapiens
Source: ChEA3 tissue library, brain
Content: genes co-expressed with the factor in samples of this tissue

Co-expressed genes (300):
CSNK1A1 CFAP69 EIF4E KCNE4 TBL1XR1 ARHGAP15 LDHAL6CP PHIP THUMPD1 HTN1 ABCC9 TCAF2 ZNF638 TMEM212 ASTN2 PARP15 CYSLTR1 PGAP1 BAZ2B CHD9 GPATCH2L AP002962.1 ZNF292 TECRL TAOK1
PPIP5K2 RP11-153M7.3 ARID2 RDH16 RP11-749H20.3 FSIP2 PUS7L ASB3 ZC3H11D ACSM2A MORC4 ANKRD10 SHISA9 ZSCAN30 WDPCP AKR1B15 ORC4 GALR1 TRAPPC3L HTN3 CLN5 PPP6R3 IGDCC4 XAF1 MARCKS
TIGD1 PTEN TPTEP1 ANKRD36 FRK REXO1L1P EYS SPATA6L NXNL2 WSB1 ASB4 LCLAT1 UBA6 PTBP2 PPP1R12A POTEC ANKRD36C TMEM182 MRPL42 SULT1B1 ALG10B POGZ ZMYM2 CTD-2554C21.2 SLFN12L
HAPSTR1 MCTP2 OR4A14P PDS5B TPH2 ZNF471 RP4-635E18.9 PCMTD1 ATP10B SEC22B AASS RP1-76C18.1 RPAP2 ALPK1 SREK1 VPS13B BMS1P1 ABCA9 OPHN1 PCDHA4 ZFYVE16 KLHL28 CCDC169 CCDC14 TSC22D2
TEX35 PDCD4 PPP1CB FMO5 EFCAB3 POU5F2 RP11-453N18.1 DIPK2A SFT2D2 EPPIN MIPOL1 DNAJC10 EFCAB6 UGGT2 GPBP1 RANBP17 MMS22L CA5B SRGAP2C FAM241A PCMTD2 CPN2 WDR5B SRSF6 KIR3DX1
REV3L RIMKLB WDR48 TP53BP1 CCDC88A KYNU THOC2 TLK1 TMC2 MYLK3 TRIM59 KANSL1L ADAM32 DYNAP AEBP2 ANKRD36BP2 SHPRH KLF8 WTAP BAG4 TRA2A C9orf72 N4BP2L2 PHC3 PNISR
RP11-203I2.2 ODF2L STRN3 RFX3 CLK1 MCOLN3 TBC1D8B TRIP11 SYNE2 TCF4 BLOC1S6 FZD3 JMJD1C CALM2 KMT2E GADL1 RPS4XP5 BNIP3L RP11-1023L17.1 ZNF286A LINC02898 ERGIC2 SLC30A2 ACSM2B SYNE3
TMEM45A FER TMEM33 RP11-572P18.1 IGFL4 ZNF121 RP11-98D18.7 ATP9B RP11-526A4.1 SAR1A ZNF117 MIER1 ARID1B AL023806.1 GS1-259H13.7 MARCHF6 C6orf62 INTU C4BPB CTCFL HELB ZNF518B ERV3-1 CCDC122 ERVW-1
RGPD1 SPTLC3 NEMF RASEF REL SCART1 FNIP1 ATM TBC1D32 SLC35F1 DELEC1 SLC22A25 KPNA5 MPPED2 CAPS2 CFLAR EFHC1 DENND4C ETNK1 RO60 OGA ATOSA CEP170 CYSLTR2 ADH4
ADAMTSL3 FCRL5 TRPM7 SLC14A2 IKZF3 CCDC66 CEP350 TET2 OGT DOCK7 KLRD1 SLC35A5 THADA UGT2A1 INTS6 CAPZA2 ZNF562 FAM228B SRSF3 ZNF451 ZNF644 HLTF HDAC9 SF3B1 LECT2
ARID4A NIBAN3 DLGAP5 RP11-74M13.4 CRLF3 ZNF891 FBXO15 MTPAP RP11-484L7.2 RP11-536C10.3 DAAM1 DDX3Y NAIP PARGP1 FAM47E ANKLE1 CENPC MDM4 SLC35D4 SBNO1 TMEM41B TOGARAM2 TOB1 PABPC1P11 ANKRD20A19P
MYOM3 TMEM236 BMS1P2 BIRC6 OLA1P3 PIAS1 TNRC6B PDE6A PTPN4 ARIH1 PON2 ESCO1 CFAP54 NEK1 FER1L5 UGT1A1 SKIC3 AC008072.1 PCDHA9 RP11-124L9.2 KIF14 KCNE1 ATRX NOS1 TCERG1

Transcription factor: ZNF518A (zinc finger protein 518A)
